GO term: regulatory ncRNA-mediated heterochromatin formation
Species: Candida albicans SC5314
Database: Gene Ontology annotations
Description: A heterochromatin formation-based gene silencing process mediated by a regulatory non-coding RNA molecule that occur before the beginning of trancription.
Identifier: GO:0031048
Synonyms: ncRNA-mediated heterochromatin formation; RNA interference-like chromatin silencing; RNA-dependent heterochromatin formation; RNA-mediated chromatin silencing; RNA-mediated transcriptional silencing; RNAi-directed chromatin silencing
Parent terms: is a regulatory ncRNA-mediated gene silencing; is a heterochromatin formation
Child terms with annotated genes: siRNA-mediated heterochromatin formation (1)
Aspect: biological process
Evidence codes: IBA biological aspect of ancestor; IEA electronic annotation

Genes annotated directly (1):
- CAALFM_C602310WA (deubiquitination module subunit): acts upstream of or within, IEA | involved in, IBA

Genes annotated directly: acts upstream of or within, IEA (5):
- CAALFM_C101590CA (DNA-directed RNA polymerase II subunit RPB2)
- CAALFM_C105750CA (uncharacterized protein)
- HSP90 (Hsp90 family chaperone)
- POL2 (DNA polymerase epsilon catalytic subunit)
- YDJ1 (type I HSP40 co-chaperone)

Further genes annotated to more specific terms (1):
CGA1
